Kinase: DYRK3 (dual specificity tyrosine phosphorylation regulated kinase 3)
Species: Homo sapiens
Database: KEA3, mentha library
Content: binding partners from mentha

Interacting proteins (7):
EGFR FBXO25 GORASP2 NEDD4L PKM PRNP SORL1
